Hypokalemic metabolic alkalosis
Homo sapiens, DisGeNET, all sources

UMLS: C0740898
Class: Disease or Syndrome

Score 0.1 to 0.3 (7):
SLC12A1, CLCNKB, HLA-B, HSD11B2, KCNJ1, KCNJ10, IKZF1

Score below 0.1, mostly text-mined (3):
SLC12A3, SLC26A3, REN
